Organism: Homo sapiens
Source: Harmonizome dataset GeneRIF Biological Term Annotations
Set type: biological term
Association: gene-biological term associations from literature-supported statements describing functions of genes
Measurement: association by literature curation

Genes (23):
ACTC1, BAG3, CAPN3, CAST, CKMT1B, CRYAB, DES, FHL1, FLNC, IL1B, LMNA, MYOT, OBSCN, PRKCA, PRKCH, PRKCZ, RYR1, SYNM, TARDBP, TNNI3, TTN, UCP3, XIRP1

Set: myofibrillar
